GO term: vascular endothelial growth factor receptor signaling pathway
Species: Danio rerio
Database: Gene Ontology annotations
Description: The series of molecular signals initiated by a ligand binding to a vascular endothelial growth factor receptor (VEGFR) on the surface of the target cell, and ending with the regulation of a downstream cellular process, e.g. transcription.
Identifier: GO:0048010
Synonyms: VEGF receptor signaling pathway; VEGF receptor signalling pathway; VEGFR signaling pathway
Parent terms: is a cell surface receptor protein tyrosine kinase signaling pathway
Aspect: biological process
Evidence codes: IBA biological aspect of ancestor; IDA direct assay; IGI genetic interaction; ISS sequence or structural similarity

Genes annotated directly (6):
- flt4 (fms related receptor tyrosine kinase 4): involved in, IBA
- gng2 (G protein subunit gamma 2): acts upstream of or within, IGI with vegfaa, ZFIN:ZDB-MRPHLNO-060802-1 PMID:16537812
- kdr (kinase insert domain receptor (a type III receptor tyrosine kinase)): involved in, ISS
- nrp1a (neuropilin 1a): involved in, IDA PMID:12142468; IBA
- rspo1 (R-spondin 1): acts upstream of or within, IGI with ZFIN:ZDB-MRPHLNO-051212-2, ZFIN:ZDB-MRPHLNO-111104-5 PMID:22007135; IGI with ZFIN:ZDB-MRPHLNO-060515-1, ZFIN:ZDB-MRPHLNO-111104-5 PMID:22007135
- vegfaa (vascular endothelial growth factor Aa): acts upstream of or within, IGI with ZFIN:ZDB-GENO-980202-1526 PMID:12110173 | involved in, IBA
